Set: Dendrite (GO:0030425)
Species: Homo sapiens
Database: Enrichr library GO Cellular Component 2026
Set type: genes annotated to a Gene Ontology cellular component
Resource: http://www.geneontology.org/

Genes (276):
ABITRAM, ABL1, ACAD9, ADCY2, ADCY8, ADGRB1, ADORA1, ADORA3, AKAP5, ALS2, AMIGO1, ANK3, APOD, APOE, APP, ARHGAP44, ARHGEF15, ATCAY, ATP7A, ATXN10, AZIN2, BAG2, BIN1, BNIP3, BRINP1,
BRINP2, BRINP3, BSN, C4A, C9orf72, CALB1, CALB2, CAPN2, CCR2, CD2AP, CDK5, CDK5R1, CDKL5, CHRM1, CHRM2, CHRM3, CHRM4, CHRM5, CHRNA3, CHRNA4, CHRNA7, CLU, CNIH2, CNIH3, CNTNAP2,
COBL, COMT, CPEB3, CPEB4, CPNE6, CPT1C, CRHBP, CRHR2, CRIPT, CYP46A1, DAGLA, DBN1, DHX36, DIP2B, DLG4, DNER, DRD2, DRD4, DSCAM, DYRK1A, ELAVL4, ELFN1, EPHA10, EPHA3, EPHA4,
EPHA5, EPHA6, EPHA7, EPHA8, EPHB1, EPHB2, EPHB3, EPHB6, FARP1, FGF13, FMR1, FYN, FZD4, GABRA1, GABRA2, GABRA3, GABRA4, GABRA5, GABRA6, GABRE, GABRG1, GABRG2, GABRG3, GCHFR, GIGYF2,
GPER1, GPHN, GPR179, GRIA1, GRIA2, GRIA4, GRIK3, GRIN1, GRM5, GRM7, GSK3A, GSK3B, HAP1, HCN1, HCN2, HCN3, HCN4, HDAC6, HIP1R, HOMER1, HOMER2, HOMER3, HRH1, HRH2, HRH3,
HRH4, HTR1A, HTR1B, HTR1D, HTR1E, HTR1F, HTR2A, HTR2B, HTR2C, HTR4, HTR5A, HTR6, HTR7, HTT, IL1RAPL1, INPP5A, INSR, KCNA1, KCNA2, KCNB1, KCNB2, KCNC1, KCNC2, KCNC3, KCNC4,
KCNE3, KCNK2, KIF1A, KIF1B, KIF1C, KIF3B, KIRREL3, KLHL1, KNDC1, KPNA1, LAMP5, LRP2, LRP4, LRRK2, MAGEE1, MAGI2, MAP1A, MAP1B, MAP1S, MAP2, MAP6, MAPK8, MAPK8IP3, MAPT, MARK1,
MARK2, MARK3, MARK4, MCRS1, MLPH, MME, MPP2, MTMR2, MYO1D, NCDN, NEURL1, NF1, NLGN1, NLGN3, NLGN4X, NLGN4Y, NPFF, NR1D1, NSG1, NSG2, NSMF, NTRK2, OPA1, OPRM1, P2RY1,
PAK1, PHAF1, PI4K2A, PLK2, PPP1R9A, PPP1R9B, PRICKLE2, PRKAA1, PRKAA2, PRKCG, PRNP, PRSS12, PSEN1, PTK2B, RAB17, RAB27A, RAB5A, RACK1, RBM3, RELN, RGS12, RGS14, RGS8, RIN3, RPL28,
RPS6, RUFY3, SACS, SAMD14, SARM1, SCGN, SEPTIN14, SEPTIN4, SGCE, SHANK1, SKOR1, SLC18A2, SLC1A1, SLC32A1, SLC4A10, SLC4A8, SLC5A7, SLC6A6, SLC8A1, SLC8A2, SLC8A3, SLITRK2, SMO, SOD1, SORBS2,
SPG11, SRCIN1, STAU1, STRN, STRN3, STRN4, SYAP1, SYT11, TENM2, THY1, TMEM185A, TMEM222, TMEM266, TRAK1, TRAK2, TRAPPC4, TRIM9, TSC22D4, TUBB3, UHMK1, VSTM5, WFS1, ZC3H14, ZFYVE27, ZNF804A,
ZWINT
